Medial amygdalar nucleus, posterodorsal part, sublayer b
Mus musculus, Enrichr library Allen Brain Atlas

Set type: genes expressed above or below the brain average in a brain structure
Resource: http://www.brain-map.org/

Up-regulated or higher (301):
Aamp, Acaa2, Acadsb, Acat1, Acvr2a, Acy1, Adam2, Adcy6, Add3, Akap3, Aldh6a1, Alkbh2, Amigo3, Ankmy2, Ankrd27, Ankrd42, Aqp1, Ar, Arhgap26, Arhgef16, Armc9, Artn, Rad54l, Aurkc, Auts2,
Bst1, Btbd7, C11ORF65, C15ORF39, C16ORF72, C21ORF62, C2cd2l, C4ORF26, C9ORF142, Calcr, Calml4, Cartpt, Casr, Casz1, Ccdc137, Ccdc146, Ccdc42, Ccin, Ccl24, Cd163, Cd1d1, Cdc14b, Cdh16, Cdh4, Cep70,
Cetn2, Chl1, Chmp4c, Cnih3, Col25a1, Cpa3, Cpne2, Cpt1c, Crb1, Creb5, Crhr2, Crim1, Cyb5b, Cr2, Dhcr7, Disp3, Dkk1, Dner, Doc2b, Dph2, Dsg1a, Dyrk1a, Ecel1, Eefsec, Egln2,
Eif4e3, Eps8l1, Ercc6l, Ermap, Esr1, Esr2, Esyt3, Ets2, Fads2, Fam111a, Fam162a, Fbxo10, Fcer2a, FCGR1A, Fgf2, Fhl1, Fkbp9, Flvcr2, Folr1, Foxa1, Foxo1, Fuz, Fyco1, Gabrb1, Gadd45b,
Gata3, Gdf6, Gdpd3, Get4, Glra3, Gnpat, Gpr101, Gpr17, Gps2, Gpt2, Greb1, Grhl1, Grik1, Gstz1, Gtf2f2, Gucy2f, Hand1, Heph, Hes5, Hnf1b, Hook1, Hsd17b11, Ift56, Il17d, Il1f10,
Il2rg, Ino80, Irs2, ISY1-RAB43, Itih5, Kcne2, Kdm4b, KIAA2022, Klk5, Lgals12, Lhx2, Lime1, Lman2l, Lmo7, Lpl, Lrrc25, Lsamp, Lypd1, Mael, Magel2, Map3k15, Marchf3, Mbtd1, Mc4r, Mcat,
Mdp1, Meaf6, Memo1, Met, Metap1d, Mfge8, Mfrp, Mfsd2a, Mical2, Moxd1, Mrm2, Mrpl1, Mrps34, Mrps5, Mstn, Msx1, Mybpc3, Mylk3, N4bp2, Necab2, Nectin1, Negr1, Neo1, Nle1, Nme3,
Noc2l, Npas4, Npy2r, Nr2e1, Nr2f1, Nrp2, Nudt7, Nup205, Olfml1, Opn1sw, Or14j1, Otx2, Oxtr, P2rx7, Pabpn1, Pak3, Paox, Papola, Pbxip1, Pcdh17, Pcdh18, Pcdh19, Pcdha4, Pcolce2, Pdcd4,
Pde11a, Pdgfra, Pdia3, Pdlim1, Pdlim5, Pds5b, Pex5, Pias4, Pigm, Pip5k1b, Plagl1, Plxnc1, Pnck, Pnoc, Prelp, Prlr, Prokr2, Prrc2a, Ptdss2, Rab27a, Rag1, Rassf8, Rbfox1, Rcn1, Rdh12,
Rfc5, Rfx1, Riok3, Rp9, Rreb1, Rrs1, Rsph4a, Runx3, S100g, Scn5a, Sesn3, Sfswap, Sfxn1, Slc11a1, Slc18a1, Slc22a14, Slc25a43, Slc2a9, Slc30a8, Slc31a2, Slc35a3, Slc52a2, Slc5a3, Slco3a1, Smoc1,
Snrnp25, Son, Spag8, Spata6, Spem1, Spink8, Ssr3, Ssr4, Stac2, Strc, Stxbp4, Sumo2, Svopl, Sypl2, Taf5l, Tfr2, Thbs3, Thra, Tmem215, Tmem237, Tmem64, Tmem9, Tmie, Top3b, Tox3,
Trhr, Trim26, Trip4, Trmt6, Ttr, Tusc1, Txndc11, Tyr, Ucn3, Ulbp1, Unc5d, Vps16, Washc1, Wfikkn2, Wnt5a, Wtip, Xpo7, Xpr1, Yeats2, Zdbf2, Zfp524, Zfp609, ZNF205, ZNF502, ZNF558,
Zxdc

Down-regulated or lower (300):
Zkscan2, Trip11, Tmem239, Mmp27, Wwp1, Ubash3a, Ndufs1, Nodal, Asb13, Alkbh3, Gys1, Mettl5, P2ry14, Ripk2, Mgat5, Cyp24a1, C15ORF27, Cox15, Kcnrg, Acss2, Fmnl3, Osbpl1a, LOC102723899, Cast, Psmb9,
Kdm5d, Cst8, Trp53i13, Gdf3, Ibsp, Ighmbp2, Lipm, Chchd1, Mrpl34, Nr1h2, CCL3L3, Lsm10, Cerk, Creg1, Cox7b, Dach2, Noxa1, OR5J2, Dedd2, Shcbp1, Phlpp1, Tcf15, Tsc22d3, Plek, Ern1,
Zfp30, Stox1, Odam, Sfn, Marveld3, Nol7, Fth1, ZNF169, Snx6, LOC101929469, Ints12, Adad2, Panx1, Sesn2, Arhgef15, Yes1, Hexim2, Edem2, Clec5a, Nfatc2, Urod, Ceacam19, Nubp2, Ccdc18, Stk24,
Zfhx4, Igsf10, Ube2e2, Hecw2, Cnot6, Chaf1b, Mxd1, N4bp3, Itga7, Cryba4, Elf2, Tcirg1, Syde2, Pik3ap1, Med21, Arhgef10l, C6ORF163, Fam78b, St8sia1, Fam53c, Gpr139, Dand5, Tafa4, Cacng7, Scn4b,
Gsr, Tonsl, Ankrd34b, C9orf72, Abcd2, Phospho1, Suox, Hcn3, CXORF57, Smarcd2, Asb10, Slc25a15, Vps36, Snrpd3, Lrrc8c, Ccnl1, Gemin7, Ttf2, Rtn4ip1, Nxph4, Fastkd2, C5ORF63, LOC390937, Ntrk1, C1ql4,
Adamtsl4, Kat5, Eif5a2, Gimap4, Gatad1, Ms4a3, Mob4, Cdr2l, Grhl2, Rpa2, Snn, ZNF519, Zfp628, Kdm4d, Lss, Kcnip4, Ano10, ZNF251, Adamtsl3, Slc5a8, Angptl3, CXORF23, Zfyve9, Grid2ip, Sprr3,
Letm2, Gpr75, Ttll10, Cntn6, Garin5a, Gtse1, Slc39a14, Tpo, Tppp2, Cxcl3, Actl6a, Tektl1, Dkk4, Zfp1, Pcyox1l, Mul1, Wfikkn1, Fkbp3, Kcnj8, Cdk2ap2, Krt71, Clybl, Rnf144a, Scgn, Ndufc1,
Tspan11, Mmp7, Nrbp1, Gli1, Hcn2, Adipor2, Mrpl19, Scrt2, Ralb, Foxn4, Lipf, Nt5c1b, Or4k5, St6galnac1, Psen2, Llgl1, B3gat3, Itga5, Cd109, Col11a2, Mapk11, Phf7, Nanos3, Haus2, Cyth4,
Themis, Tex13b, Ppp1cb, Iars2, Nipal4, G6pdx, Trmt11, Nploc4, Rab39b, Ephb1, Cdan1, Snap91, Timd4, Rpp30, Hao1, Mrpl47, Ttn, Slc36a1, Polr3k, Sowahb, Rnf166, Zmpste24, Abcb9, Zfp182, Snx19,
Bcar1, C2ORF44, Trim10, Alpi, Vegfd, Pkd2l1, Arsk, C2ORF88, Map3k8, Patz1, Lancl3, Ufsp2, Nfkbid, Coro6, Pygb, C2ORF42, Ddx19a, Fbxo32, Timm23, Nags, Sema7a, Scand1, Or1d2, Cyb5d1, Pde12,
Uggt2, Syt15, Susd2, Asap1, Chtf18, Lrtm2, Serf2, Pgap3, Isg20, Sgo2a, Fam8a1, Cd3g, Chfr, Plcl1, Itga2, Susd3, HIST2H3A, Wnt6, Syt2, Glrx, Kcne5, Tbc1d8b, H1f3, Kif13a, TNFRSF10A,
Dlgap5, Paqr8, Larp4, Slc61a1, Chpf, Mmp13, Acmsd, Dip2b, Fn3k, Gtpbp8, Lpcat1, Aqp9, Marchf11, Sos2, Pjvk, ZNF707, TPD52L3, Itgb1bp1, C17ORF89, Vegfb, Pdia5, Il15ra, Gpr179, Cpm, Clvs1
